Organism: Bos taurus
Source: Gene Ontology annotations
Aspect: biological process
Evidence codes: IBA biological aspect of ancestor; IEA electronic annotation; ISS sequence or structural similarity

Genes annotated directly (2):
- CYP7A1 (cytochrome P450 family 7 subfamily A member 1): involved in, IEA; IBA
- HSD17B10 (hydroxysteroid 17-beta dehydrogenase 10): involved in, IEA; ISS

Genes annotated directly: involved in, IEA (8):
- SLC27A2 (solute carrier family 27 member 2)
- AKR1D1 (aldo-keto reductase family 1 member D1)
- ABCD3 (ATP binding cassette subfamily D member 3)
- CYP39A1 (cytochrome P450 family 39 subfamily A member 1)
- CYP8B1 (cytochrome P450 family 8 subfamily B member 1)
- CYP7B1 (cytochrome P450 family 7 subfamily B member 1)
- ACOX2 (acyl-CoA oxidase 2)
- CYP27A1 (cytochrome P450 family 27 subfamily A member 1)

GO term: bile acid biosynthetic process
The chemical reactions and pathways resulting in the formation of bile acids, any of a group of steroid carboxylic acids occurring in bile.
Identifier: GO:0006699
Synonyms: bile acid anabolism; bile acid biosynthesis; bile acid formation; bile acid synthesis
Parent terms: is a bile acid metabolic process; is a monocarboxylic acid biosynthetic process
